Organism: Drosophila melanogaster
Source: Alliance of Genome Resources disease annotations
Evidence codes: IEA electronic annotation

Associated genes (1):
- Ostgamma (Oligosaccharide transferase gamma subunit): implicated via orthology, IEA based on MAGT1 (Hsa)

Disease: X-linked immunodeficiency with magnesium defect, Epstein-Barr virus infection, and neoplasia
A T cell deficiency that is characterized by CD4 lymphopenia, severe chronic viral infections, and defective T-lymphocyte activation in males and has material basis in X-linked inheritance of mutations in the gene encoding magnesium transporter-1 (MAGT1).
Identifier: DOID:0080319
Synonyms: XMEN
Parent terms: is a lymphoproliferative syndrome; is a X-linked recessive disease; is a disease of cellular proliferation; is a Epstein-Barr virus infectious disease; is a autoimmune disease; is a lymphopenia; is a combined T cell and B cell immunodeficiency
